transmembrane receptor protein tyrosine kinase signaling pathway (GO:0007169)
Danio rerio, FishEnrichr library GO Biological Process GeneRIF Predicted zscore

Set type: genes predicted for the term from their co-expression with genes already linked to it

Genes (107):
- itgb1a (integrin subunit beta 1a)
- foxc1a (forkhead box C1a)
- fgfr2 (fibroblast growth factor receptor 2)
- gna12a (G protein subunit alpha 12a)
- aqp1a.1 (aquaporin 1 (Colton blood group) a, tandem duplicate 1)
- sfrp2 (secreted frizzled-related protein 2)
- gadd45ab (growth arrest and DNA damage inducible alpha b)
- stab2 (stabilin 2)
- sox18 (SRY-box transcription factor 18)
- tpm4a (tropomyosin 4a)
- tgfb3 (transforming growth factor, beta 3)
- mcamb (melanoma cell adhesion molecule b)
- ephb4b (eph receptor B4b)
- prdm5 (PR domain containing 5)
- col1a1b (collagen, type I, alpha 1b)
- tgfb1a (transforming growth factor, beta 1a)
- mmp2 (matrix metallopeptidase 2)
- kank3 (KN motif and ankyrin repeat domains 3)
- klf6a (KLF transcription factor 6a)
- tie1 (tyrosine kinase with immunoglobulin-like and EGF-like domains 1)
- lamb1a (laminin subunit beta 1a)
- kitlga (kit ligand a)
- flt1 (fms related receptor tyrosine kinase 1)
- cdh5 (cadherin 5)
- cdon (cell adhesion associated, oncogene regulated)
- cemip2 (cell migration inducing hyaluronidase 2)
- mmp14a (matrix metallopeptidase 14a (membrane-inserted))
- acvrl1 (activin A receptor like type 1)
- hes1 (hes family bHLH transcription factor 1)
- myo18ab (myosin XVIIIA b)
- piezo1 (piezo type mechanosensitive ion channel component 1 (Er blood group))
- ccdc80 (coiled-coil domain containing 80)
- msna (moesin a)
- eng (endoglin)
- hmcn2 (hemicentin 2)
- krt8 (keratin 8)
- rock2a (rho-associated, coiled-coil containing protein kinase 2a)
- dysf (dysferlin, limb girdle muscular dystrophy 2B (autosomal recessive))
- il6st (interleukin 6 cytokine family signal transduce)
- ackr3b (atypical chemokine receptor 3b)
- gli2a (GLI family zinc finger 2a)
- igf2b (insulin like growth factor 2b)
- robo4 (roundabout, axon guidance receptor, homolog 4 (Drosophila))
- kdr (kinase insert domain receptor (a type III receptor tyrosine kinase))
- jam3b (junctional adhesion molecule 3b)
- hspg2 (heparan sulfate proteoglycan 2)
- esama (endothelial cell adhesion molecule a)
- dusp6 (dual specificity phosphatase 6)
- ahr2 (aryl hydrocarbon receptor 2)
- mmp15b (matrix metallopeptidase 15b)
- col12a1a (collagen, type XII, alpha 1a)
- pkd2 (polycystic kidney disease 2)
- fermt2 (FERM domain containing kindlin 2)
- sox9a (SRY-box transcription factor 9a)
- vclb (vinculin b)
- ednraa (endothelin receptor type Aa)
- sox7 (SRY-box transcription factor 7)
- egfl7 (EGF like domain multiple 7)
- mmp14b (matrix metallopeptidase 14b (membrane-inserted))
- flt4 (fms related receptor tyrosine kinase 4)
- ppp2r3a (protein phosphatase 2, regulatory subunit B'', alpha)
- zeb1b (zinc finger E-box binding homeobox 1b)
- il4r.1 (interleukin 4 receptor, tandem duplicate 1)
- yap1 (Yes1 associated transcriptional regulator)
- lrp5 (low density lipoprotein receptor-related protein 5)
- amotl2a (angiomotin like 2a)
- col12a1b (collagen, type XII, alpha 1b)
- loxl3b (lysyl oxidase like 3b)
- tbx2b (T-box transcription factor 2b)
- spry4 (sprouty homolog 4 (Drosophila))
- erbb2 (erb-b2 receptor tyrosine kinase 2)
- dll4 (delta like canonical Notch ligand 4)
- foxc1b (forkhead box C1b)
- gas6 (growth arrest specific 6)
- myh10 (myosin, heavy chain 10, non-muscle)
- cav1 (caveolin 1)
- crip2 (cysteine rich protein 2)
- smad1 (SMAD family member 1)
- boc (BOC cell adhesion associated, oncogene regulated)
- rap1b (RAP1B, member of RAS oncogene family)
- itga8 (integrin subunit alpha 8)
- heg1 (heart development protein with EGF like domains 1)
- frem1b (Fras1 related extracellular matrix 1b)
- fbn3 (fibrillin 3)
- plod1a (procollagen-lysine, 2-oxoglutarate 5-dioxygenase 1a)
- mmp15a (matrix metallopeptidase 15a)
- quob (quattro b)
- fn1a (fibronectin 1a)
- wls (Wnt ligand secretion mediator)
- zbtb16a (zinc finger and BTB domain containing 16a)
- myo1ea (myosin IEa)
- hey2 (hes related family bHLH transcription factor with YRPW motif 2)
- vgll4b (vestigial-like family member 4b)
- notch1b (notch receptor 1b)
- col18a1a (collagen type XVIII alpha 1 chain a)
- kdrl (kinase insert domain receptor like)
- adgra2 (adhesion G protein-coupled receptor A2)
- macf1a (microtubule actin crosslinking factor 1a)
- mdka (midkine a)
- creb3l2 (cAMP responsive element binding protein 3 like 2)
- ltbp3 (latent transforming growth factor beta binding protein 3)
- cldn5a (claudin 5a)
- etsrp (ETS1-related protein)
- fzd2 (frizzled class receptor 2)
- tmem88a (transmembrane protein 88 a)
- myo1cb (myosin Ic, paralog b)
- jdp2b (Jun dimerization protein 2b)
